# ZBTB32 (zinc finger and BTB domain containing 32)

Organism: Homo sapiens
Source: ChEA3 tissue library, hematopoietic
Content: genes co-expressed with the factor in samples of this tissue

Co-expressed genes (300):
HLA-H, NAPSB, TRAF1, HLA-U, CCL22, ZBED2, CCR7, TRDV3, EBI3, RP11-746M1.2, LOC100421166, MS4A1, TNFRSF13B, IDO1, SYNGR2, VOPP1, FCRLA, HLA-G, SP140, IL4I1, BLK, RP1-172N19.1, COXFA4L3, FCMR, CD80,
TRAJ57, TAP1, ZFYVE9P2, XXBAC-BPG246D15.9, CD274, TRAJ58, CXCL5, RASL10B, SERPINB7, CTSH, TNFRSF18, TRAJ59, HSPE1P2, MMP12, MMP7, CD79A, TRAJ61, SRMS, BIRC3, TXN, IGHV1-69-2, WNT16, WARS1, TRBV21-1, HLA-DQB1,
PRAMEF7, FCER2, TRAJ12, CFB, CXCR5, CD83, BMF, HLA-S, SQSTM1, KCNN4, ARHGAP24, FMOD, CELSR1, CCL19, RP11-330H6.5, CARD11, CRLF2, TRAJ56, GBP1, TMSB4XP4, RP13-672B3.5, RP11-432M8.17, PTPN1, HLA-DOB, HVCN1,
APOBEC3G, CD40, SIT1, TLR9, ACP5, SPOCK2, CBX7, HLA-DRB1, RALGPS2, CYB561A3, LAMP3, IKZF3, ADAM19, RP11-321E2.10, RP11-815I9.3, FAM231B, CYTH1, LBH, AC010086.1, IL2RA, ACTBP11, CTLA4, HLA-DQA2, MBD3L2, HLA-DPA1,
PDCD1, RPL34P17, FBXO2, FCGR2B, GGA2, FABP5P7, CDK14, DUSP4, RAPGEF1, ADTRP, RP11-395A23.1, ADORA2A, POTEE, IGLV8-61, CBR3, P2RY10, SPTBN5, TNFRSF13C, IL23A, HLA-C, RPL18AP3, RP4-801G22.2, LSP1, CCL24, RP11-677M14.5,
SLAMF1, ADPRH, SLAMF7, LL22NC03-88E1.18, HLA-A, CLEC17A, TRAJ10, ID3, TBC1D9, LAD1, ANXA6, KB-1125A3.13, IL10RA, RP11-328P23.3, HLA-W, ACTG1P12, ST6GAL1, TBC1D28, SIPA1L3, ACTP1, DUSP29, IL4R, MSC, SGPP1, CCL1,
CD86, XXBAC-BPG248L24.10, HLA-DRB3, MT1F, PPIAP22, IGHM, RP11-553L6.3, PRSS1, AF165138.7, ENTPD1, IL24, TBC1D27P, ETV3L, GCGR, STAT6, TMEM167AP1, ZMIZ2, PSME2, PLEKHG1, RP11-404F10.6, RP11-216P6.2, TRBV29-1, STAT1, RHOBTB2, FCRL3,
TRADD, IZUMO4, COL9A3, RASGRF1, PRAG1, TMSB4X, MX1, TRAJ60, SLC7A11, AC013264.1, CD19, ZMAT5, EVPLL, RP13-346H10.2, AMDHD2, TRAJ1, TEAD2, IL17RB, BTLA, MICF, HLA-B, BCL2, FABP5, AL645728.1, CTA-150C2.20,
IRF7, TRAJ3, RP11-432M8.12, AIM2, SAMSN1, LHB, RP1-151B14.9, INPP5F, FMNL3, HLA-DQA1, RAMP1, MVP, CH17-12M21.1, TNFAIP8, HAPLN3, ZCCHC18, SNRNP70, PLEKHN1, WNT3, CCL2, HTATIP2, IFNA21, MRGPRX4, SOD1P1, RP11-296A16.1,
CLLU1-AS1, TOR3A, SH3BP5, XKRX, NUAK2, HLA-DRB4, ABCB4, RP1-241P17.4, KRT19P2, PRR18, IL36G, IFI30, ZNF831, SLC26A9, SLC3A2, PGGHG, CXCL16, SLC23A2, DHX58, LAP3, GU182352.1, CYRIA, WDFY4, INSM1, S1PR3,
IL1B, VAV2, JADE2, LILRA3, RFTN1, RP11-432M8.11, ATP5F1EP2, RP11-876N24.1, CYTIP, AC104073.1, EEIG1, ZFP36L1, HLA-DMB, UBD, RP5-1155K23.4, BCL2L11, PSMB9, IL21R, FREY1, ADAMDEC1, CSF2RA, HSFX1, MAP3K14, DBNL, PPP1R16B,
ACTBP2, IGLV10-67, CD37, RP11-666A1.4, TRAJ2, IGSF3, NCOA3, HLA-DRB6, DDX39BP2, IGLJ6, DIRAS2, AC069542.1, RASSF4, IRAG2, HLA-DOA, TRAJ33, TMSB10, SSU72L5, RP11-434D2.11, DAPP1, PLA2G7, SSTR3, FBXO10, RP11-379K17.2, RP11-113K21.3
